abnormal T cell proliferation
Mus musculus, Mouse Genome Informatics, Mammalian Phenotype annotations of single-gene genotypes

anomaly in the ability of a naive T cell population to undergo rapid expansion by cell division in response to stimuli

Identifier: MP:0005094
Synonyms: abnormal T-cell proliferation
Parent terms: is a abnormal cell proliferation; is a abnormal T cell activation
Child terms with annotated genes: decreased T cell proliferation (162); increased T cell proliferation (116)

Genes whose perturbation gives this phenotype (30):
- Card11 (caspase recruitment domain family, member 11): Card11<tm1Litt>/Card11<tm1Litt> PMID:12867038
- Cd151 (CD151 antigen): Cd151<tm1Lka>/Cd151<tm1Lka> PMID:15199151
- Cd247 (CD247 antigen): Cd247<tm1Tks>/Cd247<tm1Tks> PMID:8223445
- Cd3g (CD3 antigen, gamma polypeptide): Cd3g<tm1Amk>/Cd3g<tm1Amk> PMID:11160319
- Cd74 (CD74 antigen (invariant polypeptide of major histocompatibility complex, class II antigen-associated)): Cd74<tm1Liz>/Cd74<tm1Liz> PMID:10384121
- Cd81 (CD81 antigen): Cd81<tm1Tmiy>/Cd81<tm1Tmiy> PMID:9250665
- Cd86 (CD86 antigen): Cd86<tm1Shr>/Cd86<tm1Shr> PMID:19050296
- Crlf2 (cytokine receptor-like factor 2): Crlf2<tm1Wjl>/Crlf2<tm1Wjl> PMID:16172260
- Dok1 (docking protein 1): Dok1<tm1Ppp>/Dok1<tm1Ppp> PMID:11489947
- Fas (Fas cell surface death receptor): Fas<lpr>/Fas<lpr> PMID:3009614
- Fasl (Fas ligand): Fasl<gld>/Fasl<gld> PMID:3009614
- Fyn (Fyn proto-oncogene, Src family tyrosine kinase): Fyn<tm1Sor>/Fyn<tm1Sor> PMID:15539156
- Gfi1 (growth factor independent 1 transcription repressor): Gfi1<tm1Wep>/Gfi1<tm1Wep> PMID:17116877
- Ighm (immunoglobulin heavy constant mu): Ighm<tm1Cgn>/Ighm<tm1Cgn> PMID:12516557
- Il15ra (interleukin 15 receptor, alpha chain): Il15ra<tm1.1Nsl>/Il15ra<tm1.1Nsl> PMID:15322176
- Il2 (interleukin 2): Il2<tm1Hor>/Il2<tm1Hor> PMID:22590468
- Il7r (interleukin 7 receptor): Il7r<tm1Abra>/Il7r<tm1Abra> PMID:17325202
- Irf1 (interferon regulatory factor 1): Irf1<tm1Cwe>/Irf1<tm1Cwe> PMID:12807824
- Itgb2 (integrin beta 2): Itgb2<tm2Bay>/Itgb2<tm2Bay> PMID:9653089
- Jak3 (Janus kinase 3): Jak3<tm1Flv>/Jak3<tm1Flv> PMID:8887051
- Lat (linker for activation of T cells): Lat<tm1.1Mal>/Lat<tm1.1Mal> PMID:18209052
- Ly6a (lymphocyte antigen 6 family member A): Ly6a<tm1Pmf>/Ly6a<tm1Pmf> PMID:9271586
- Malt1 (MALT1 paracaspase): Malt1<tm1Vmd>/Malt1<tm1Vmd> PMID:14576442
- Rgs2 (regulator of G-protein signaling 2): Rgs2<tm1Pngr>/Rgs2<tm1Pngr> PMID:11027316
- Rhoh (ras homolog family member H): Rhoh<tm1Brak>/Rhoh<tm1Brak> PMID:17119112
- Satb1 (special AT-rich sequence binding protein 1): Satb1<tm1Kos>/Satb1<tm1Kos> PMID:10716941
- Slfn2 (schlafen 2): Slfn2<m1Btlr>/Slfn2<m1Btlr> PMID:20190759
- Smad3 (SMAD family member 3): Smad3<tm1Xfw>/Smad3<tm1Xfw> PMID:10082515
- Stat4 (signal transducer and activator of transcription 4): Stat4<tm1Gru>/Stat4<tm1Gru> PMID:8700209
- Traf5 (TNF receptor-associated factor 5): Traf5<tm1Hna>/Traf5<tm1Hna> PMID:10449775

Further genes annotated to more specific terms (247):
Elf4, Hrh1, Nfat5, Itgad, Selenok, Cd28, E2f2, Pgap3, H2-DMa, Lat2, Il1r1, Was, Rnf128, Sh2d2a, G6pc2, Sash3, Irf4, B3gnt2, Mxi1, Zbtb32, Diaph1, Rgcc, Il20rb, Trp53, Ncoa3,
Relb, Ptger4, Nup98, Dgkz, Fgl2, Lbr, Ndfip1, Icos, Cish, Ube2n, Itgam, Ackr4, Impdh1, Tnfrsf21, Terc, Sac3d1, Map3k8, Lck, Tusc2, Ahnak, Map4k1, Map4k3, Ptprc, Igha, Dusp10,
Tnfsf13b, Zc3h12d, Ccnd3, Rassf5, Ifnb1, Ly9, Bhlhe41, Chst3, Lrrc8a, Il2rg, Bcl10, Cd83, Pim2, Il17a, Skil, Aire, Tyrobp, Havcr2, Dock8, Cd274, Laptm5, Crtam, Tnfrsf9, Prkcq, Pdcd1lg2,
Dbnl, Dtx1, Rasgrp1, Myc, Cadm1, Cdk6, Coro1a, Lrfn2, Ets1, Tnfsf14, Tnfrsf1b, Ccr5, Nos2, Tespa1, Nfkb2, Relt, Il10, Cd2ap, Bhlhe40, Birc3, Mta2, Lcp2, Ccr2, Mbd2, St3gal2,
Trim30a, Sox13, Dusp22, m1Nish, Rap1a, Tnfsf4, Map3k2, Ptpn9, Itgax, Grap, Gnai2, Nfkbid, Sucnr1, Btla, Prkdc, Dusp14, Samsn1, Cd276, Mmp19, Tnfsf13, Ppp3cb, Mbp, Birc2, Tarm1, Il31ra,
Lepr, Lig4, Ikzf1, Ciita, Il23a, Ptprcap, Rc3h1, Tnfrsf14, Rag2, Mmp9, Ptpn22, Mog, Cd59a, Dck, Hsh2d, Pawr, Ctla4, Il4ra, Tbc1d10c, Foxo3, Carmil2, Wipf1, Crh, Dusp4, Tcra,
Clec4d, Foxp3, Cd209a, Stat5b, Ppm1d, Bcl2l1, Arhgef1, Cdkn1a, Psmb10, Sh2d1a, Tnfrsf18, Ksr1, Pip4k2c, Ikzf3, Bcl6b, Ephb6, Cd5, Traf1, Prkch, Stk17b, Spta1, Hcls1, Lif, Txnip, Jund,
Erap1, Rela, Arhgef6, Bclaf1, Plau, E2f1, Mapk3, Snrnp40, Cd4, Cd48, Cdkn1b, Rac2, Rcan1, Rel, Itgal, Nfkbia, Cd44, Mirc14, Ikzf4, Gadd45b, Fcer1g, Stat6, Dclre1c, Eif2ak2, Mapk14,
Cimap2, Ccdc88b, Marchf7, Siglech, Nedd4, Sesn1, Mapk8, Psmb11, Appl1, Tnfrsf13c, Itk, Urah, Dusp5, Il27ra, Tnfrsf4, Sell, Ripk2, Sit1, Zap70, Ccl5, Tigit, Hr, Stk4, Il2rb, Tspan32,
Nfkb1, Gpr132, Ppp3ca, Vav1, Skap1, Cd226, Gpr174, Il21r, St8sia1, Mapk9, Ccr6, Il17f, Nckap1l, Pik3cg, Spn, Cblb, Prkce, Lep, Serpina3g, Themis, Gadd45a, Fyb1
